Organism: Mus musculus
Source: Alliance of Genome Resources disease annotations
Evidence codes: IEA electronic annotation

Associated genes (1):
- Gdap1 (ganglioside-induced differentiation-associated-protein 1): implicated via orthology, IEA based on GDAP1 (Hsa)

Disease: autosomal recessive axonal Charcot-Marie-Tooth disease with vocal cord paresis
A Charcot-Marie-Tooth disease type 4 that is characterized by the absence of sensory loss with an onset age of 15 to 25 years and that has material basis in heterozygous mutation in the gene encoding heat-shock 22-kD protein-8 (HSPB8) on chromosome 12q24.
Identifier: DOID:0051028
Synonyms: Charcot-Marie-Tooth Disease Type 4A, Axonal Form; Charcot-Marie-Tooth neuropathy, axonal, with vocal cord paresis, autosomal recessive; Charcot-Marie-Tooth with vocal cord paresis; CMT2 WITH VOCAL CORD PARESIS, AUTOSOMAL RECESSIVE; NEUROPATHY, AXONAL, WITH VOCAL CORD PARESIS, AUTOSOMAL RECESSIVE
Parent terms: is a Charcot-Marie-Tooth disease type 4; is a autosomal recessive disease; is a Vocal Cord Paralysis
